# Nanos1

Organism: Mus musculus
Source: miEAA, NPInter mature

microRNAs (10):
- mmu-miR-105
- mmu-miR-204-5p
- mmu-miR-211-5p
- mmu-miR-30a-3p
- mmu-miR-30b-3p
- mmu-miR-30c-2-3p
- mmu-miR-30d-5p
- mmu-miR-30e-3p
- mmu-miR-328-3p
- mmu-miR-384-3p
